GO term: carboxy-lyase activity
Species: Candidozyma auris
Database: Gene Ontology annotations
Description: Catalysis of the nonhydrolytic addition or removal of a carboxyl group to or from a compound.
Identifier: GO:0016831
Synonyms: decarboxylase activity
Parent terms: is a carbon-carbon lyase activity
Child terms with annotated genes: adenosylmethionine decarboxylase activity (1); diphosphomevalonate decarboxylase activity (1); glutamate decarboxylase activity (1); indole-3-glycerol-phosphate synthase activity (1); orotidine-5'-phosphate decarboxylase activity (1); phosphatidylserine decarboxylase activity (2); phosphoenolpyruvate carboxykinase activity (2); phosphopantothenoylcysteine decarboxylase activity (1); phosphoribosylaminoimidazole carboxylase activity (1); uroporphyrinogen decarboxylase activity (1)
Aspect: molecular function
Evidence codes: IEA electronic annotation

Genes annotated directly: enables, IEA (7):
CJI97_002919, CJI97_002196, CJI97_002920, B9J08_000901, B9J08_001266, B9J08_002231, CJI97_001719

Further genes annotated to more specific terms (11):
- B9J08_002669
- B9J08_005018
- CJI97_000433
- CJI97_001101
- CJI97_001340
- CJI97_002722
- CJI97_003315
- CJI97_003384
- CJI97_003979
- CJI97_004071
- CJI97_004358
